# Diethylstilbestrol

Organism: Homo sapiens
Source: miEAA, SM2miR mature

microRNAs (75):
hsa-miR-106a-5p hsa-miR-106b-5p hsa-miR-126-3p hsa-miR-130b-3p hsa-miR-135a-5p hsa-miR-138-5p hsa-miR-146b-5p hsa-miR-152-3p hsa-miR-15a-5p hsa-miR-15b-5p hsa-miR-16-5p hsa-miR-17-5p hsa-miR-181a-3p hsa-miR-181d-5p hsa-miR-194-5p hsa-miR-195-5p hsa-miR-196a-5p hsa-miR-203a-3p hsa-miR-20a-5p hsa-miR-20b-5p hsa-miR-218-5p hsa-miR-22-3p hsa-miR-23a-3p hsa-miR-25-3p hsa-miR-26a-5p
hsa-miR-320a-3p hsa-miR-323a-5p hsa-miR-335-5p hsa-miR-337-3p hsa-miR-33a-5p hsa-miR-345-5p hsa-miR-346 hsa-miR-34a-5p hsa-miR-361-5p hsa-miR-370-3p hsa-miR-371a-3p hsa-miR-373-3p hsa-miR-375-3p hsa-miR-409-5p hsa-miR-422a hsa-miR-454-3p hsa-miR-488-3p hsa-miR-492 hsa-miR-493-3p hsa-miR-497-5p hsa-miR-518a-5p hsa-miR-518b hsa-miR-518d-5p hsa-miR-520f-3p hsa-miR-526a-5p
hsa-miR-551a hsa-miR-553 hsa-miR-559 hsa-miR-581 hsa-miR-595 hsa-miR-608 hsa-miR-611 hsa-miR-621 hsa-miR-623 hsa-miR-625-5p hsa-miR-641 hsa-miR-642a-5p hsa-miR-644a hsa-miR-645 hsa-miR-651-5p hsa-miR-653-5p hsa-miR-657 hsa-miR-671-5p hsa-miR-758-3p hsa-miR-9-3p hsa-miR-9-5p hsa-miR-92a-1-5p hsa-miR-92a-2-5p hsa-miR-92b-3p hsa-miR-93-5p
